Organism: Canis lupus familiaris
Source: Gene Ontology annotations
Aspect: molecular function
Evidence codes: IEA electronic annotation

Genes annotated directly (1):
- SI (sucrase-isomaltase): enables, IEA

GO term: oligo-1,6-glucosidase activity
Catalysis of the hydrolysis of (1->6)-alpha-D-glucosidic linkages in some oligosaccharides produced from starch and glycogen by alpha-amylase, and in isomaltose. Releases a free alpha-D-glucose.
Identifier: GO:0004574
Parent terms: is a alpha-glucosidase activity
